Gene list: POLR3A
Species: Homo sapiens
Database: Harmonizome dataset ENCODE Transcription Factor Targets
Description: polymerase (RNA) III (DNA directed) polypeptide A, 155kDa. The protein encoded by this gene is the catalytic component of RNA polymerase III, which synthesizes small RNAs. The encoded protein also acts as a sensor to detect foreign DNA and trigger an innate immune response. [provided by RefSeq, Aug 2011] (NCBI Entrez Gene Database, 11128)
Link: http://www.ncbi.nlm.nih.gov/gene/11128
Set type: transcription factor
Association: target gene-transcription factor associations by binding of transcription factor near transcription start site of gene
Measurement: transcription factor DNA-binding by ChIP-seq

Genes (562):
POLG ASH1L HECTD1 MIR21 PTGR1 ZZEF1 ADAT2 RUFY1 PCF11 FYTTD1 GOLM2 RPL13 FDXACB1 UQCRH MYADM SMU1 PHOSPHO2-KLHL23 RAB13 TAF2 PIP5K1C PAMR1 RPS29 ZNF100 SMC3 ANGEL2
SLC3A2 RSL1D1 DROSHA ATP5MC1 CHLSN NEDD4 CNBP MVB12A TSACC SNAR-A3 XKR8 OSBPL11 RPPH1 KMT5A H4C12 EIF5A2 DPP9 LASP1 PLD1 CDK5RAP3 SLC12A3 FLVCR1-DT ACOX1 RPS6 ZNF775
ASB8 RNU6ATAC IMP3 MROH8 CRLF3 RPL35A SNAR-A8 PHOSPHO2 CFAP68 PIK3R4 CDT1 EPCIP-AS1 RAB3D FAM234B TMEM177 NR2F1 LOC220729 AKIP1 B3GNT1 TPST1 PPP6R3 PCED1B ERCC1 SMIM8 NCAPG
PRMT5 PSMB2 POLR3E WDR76 RAD50 NUDT13 GGPS1 STING1 SFPQ ZNF628 SNAR-B1 MVP CSF2RA ST6GALNAC4 GAMT RNF168 C5orf22 LOC81691 UBOX5 PIH1D1 ASB16-AS1 MIEF2 MRPL48 MAP2K5 ZNF93
PRIM1 ZBTB6 ANG ATP13A1 AGBL5 FAM219B HENMT1 GLTPD2 TMEM116 PAXBP1 HKDC1 STRADA ZDHHC6 RUSC2 FMC1 USP48 LIMS1 FLNB RPL23A TOR1A DCP2 ZNF70 ERP29 USP13 RPL37A
VTRNA1-1 NSUN3 EIF3M LRTOMT ARFGEF2 PLEKHG2 RPS25 ANKIB1 SPINK13 TEN1-CDK3 FAM220A MTARC1 THY1 POLR2B COQ5 GLDC NDUFS7 PRICKLE3 FASTKD5 SLC29A2 PDCL3 RPGR P2RX4 OPN3 SNHG3
MIR3936HG GPCPD1 SNORD27 CFAP210 SHLD2 ENSA APOOL LTA4H CGAS CAPZB HNRNPK POFUT3 RABEPK SEC61G GBA1 CTNS TMEM161A NGRN RHNO1 TMEM67 DCAF10 CKLF INTS5 HSDL2 CTSS
TMEM87A MORC3 RMI1 VTI1A SLC25A44 RHCG VMO1 SNORD26 PEX6 UIMC1 ABHD17B KCTD20 PHB2 USP47 SNAR-A11 SNAR-A5 MRPL40 ZNF346 SNX16 SACM1L ST3GAL1 OGFOD3 EXOSC8 TTC19 HMOX1
PPIL3 ABT1 ITFG1 TRAPPC14 ERI2 CCT3 ORM1 TMEM259 GABPB2 CRTAP TINAG CEACAM16 ENGASE IER2 ALG5 TJP3 C1RL-AS1 GPX4 MRPL45P2 KLHL18 SNF8 KIF18B LATS2 GSTA4 PDPK1
TIMM8A C9orf85 SNAPC1 NTSR2 SLC7A2 CAPG APTX SPRED2 RPLP0 NCOA7 EIF3H SORT1 NANS PYROXD1 TIA1 NLE1 STK40 C1RL GNPTAB MLKL IMPA2 TMEM138 LIPH TCEA2 PSPH
SORD CKLF-CMTM1 MFSD12 LYPLA2 MDM2 COPB2 DHX30 ANKHD1-EIF4EBP3 ARNT HEXD SNAR-C3 KLHL5 DHCR7 ALDH7A1 COPS4 RCC1 CPAMD8 CTH NCBP1 CDIN1 LRRC41 FLII CUTC ICMT ITPA
PTPMT1 NUSAP1 ZFAND1 MAPKAPK5 SNAR-H SNAR-A4 KXD1 RPS21 XPO5 PSMC3 TEN1 EFEMP2 HCG11 MBLAC1 MIR760 NUDT5 PPAT RFC2 MAPKAPK5-AS1 MAGT1 SLC25A39 SNRPD1 HEATR1 RPLP1 SAP30
SKIC3 POLR2G MYNN DAGLB PXT1 CGB1 POLE2 AP3B1 SEC63 COX7B RASL11A TYW5 C11orf24 CFAP418 FDPS PSMB3 ARSK FLVCR1 ZBTB5 SNHG1 VTRNA1-3 PIK3R2 FBXO43 EMP1 DENND2B
GABARAPL1 SNAR-A6 C1orf35 FOXM1 LINC02902 TMUB2 AHDC1 NOP2 SNAR-I SHF SLC25A53 LSM14B HDGFL2 SNAR-A10 RAD17 SNORD42B HIPK3 DPF2 CYB561A3 BORCS7-ASMT USP45 CARD14 POLR1B PPP1R37 MIR4273
HTR3D LOC648987 RPN2 CDC123 HSF1 FZR1 RNF24 COX15 ZBED11 FOXK2 FN3KRP YAP1 PAM16 KIF9 SHPK EIF4H RAC1 RAB34 NIPA1 H2BC10 NUP85 TRAPPC4 DDA1 CCSAP CYB5D2
FAIM STX10 MED25 CGB2 NOA1 TCF3 RUBCN DMXL1 CXADR PPP2R2A FSTL1 TNFRSF10A IFI30 TRNAU1AP NIF3L1 ZNF789 PIGN VTRNA2-1 HIRA TK2 IMMT HNRNPA1L2 NUMA1 SNAR-A9 SMIM13
MIR1293 AP2S1 MAP3K10 BSG TDP1 DYNC2I1 WBP4 SMIM20 LUC7L2 MGAT4B SYDE1 SCAF11 MED16 GSTM2 TTI2 BORCS7 CCDC107 SH3RF2 NDUFA1 MFAP1 SLC22A5 DRG2 LOC388692 PARP2 MT1E
SAT1 ZNF764 RNASE4 CCDC180 ANKHD1 LINC00324 CNOT1 SMARCC2 PHKB ITCH DCAF16 PAICS EMG1 HSPA6 RIN2 RMRP TFB2M YOD1 SNORD25 ECPAS LOC100270746 CHADL NAE1 KIF2C SNAR-B2
CEP250 GANC RNASE7 HMGN4 COX20 MRGBP API5 H4C8 DNAAF2 LOC100506178 COA7 SNAR-G2 NIPA2 PSMG3 MIR3675 FAABTP SLC16A13 CNST DHFR2 HAL LOC643770 WDR31 VTRNA1-2 PFKFB2 TSTD2
SLC61A1 MIR4521 KRIT1 GLUD1 MDM4 HES7 POMK RNF113A PHF11 CCT6A KNL1 C10orf90 ALDH16A1 HELB PAXX LOC284080 SPEF2 TLE2 SNAR-G1 ZNF184 ARMC7 RNF187 SYCP2L MYDGF RAB11A
ZYG11A TPK1 CACNA2D4 PEX3 ITGA3 PDHB LDAH POLH MAIP1 ST3GAL4 NCS1 SNAR-A7 BOP1 CCDC63 ILF2 MAP2K1 IER5 RELCH ETFA MELTF TAF9 MIR3656 RRP1 FPGS SLC27A4
DIPK1B CYP51A1 TMPO RIOX1 SNAR-A14 METTL26 ZNF815P CTTN ATP6V1E1 WDR59 YDJC TERC NQO1 GAN SNAR-D TBC1D20 ZSWIM7 SUZ12 PFKFB4 LOC100499484 ZBTB26 CDKL4 ALOXE3 SELENOW FEM1A
OIP5 ECI1 DYM SLK USP33 TNFRSF10A-DT ABCB8 SARAF TENT2 WDR74 SDHAF4 METTL22
